Factor: MYCN (MYCN proto-oncogene, bHLH transcription factor)
Organism: Homo sapiens
Source: GTRD 20.06 (part 8 of 12)
Method: at least one ChIP-seq meta-cluster of the factor in the promoter, -1000 to +100 bp from the transcription start site

Bound genes, continued:
LOC101929566, BLOC1S3, ENSG00000253227, FST, TVP23B, RNA5SP494, PDIA4, AGAP2-AS1, CD83P1, NAA50, RNU1-103P, ENSG00000255145, FNDC3B, BLACAT1, LHX2, NFKB2, ENSG00000234692, LINC00269, TRIP6, ENSG00000148362, CACTIN, LINC00539, AC126175.2, COX6B1P6, TUT4,
ARHGEF15, AC004522.3, RNA5SP448, ZNF528-AS1, HACD3, ENSG00000224629, TGFB3, AP001107.5, RNU6-315P, GAMT, ANXA2, FBXO7, ENSG00000225693, RPLP1P13, ENSG00000225371, AC063947.1, GPC4, AC008567.2, IGF2BP2, AMMECR1, ENSG00000215154, JUNB, LOC100129434, ENSG00000253320, MYCN,
LINC02173, ENSG00000218502, ENSG00000235298, NUP93, ENSG00000259854, PRMT5, HCN2, IGLV3-9, ENSG00000252284, ENSG00000248350, DVL3, CPLX4, RUFY1, GSTA4, AP003086.1, ENSG00000248305, AC010504.1, ZNF845, HLA-DQB2, BAIAP2L1, LYSET, GNL2, RN7SL352P, LOC124900476, ABL1,
ENSG00000269012, B3GNT4, ENSG00000172974, FOSL1, SHE, C8orf58, LOC100506911, LOXL2, ECM2, ABCA8, NHS, ENSG00000230918, ENSG00000225914, TSPY15P, PSME1, SDHAP4, GPANK1, RTCB, LOC112268411, VPS51P11, ABRAXAS2, TLCD1, IFFO1, ENSG00000232298, GOLM1,
ENSG00000152926, AC006299.1, CFAP263, ANK2, DLGAP3, SLC10A3, DDX1, FAM41C, ENSG00000259931, RPA3, RBBP9, LOC124904965, ENSG00000253415, CTNNBIP1, CHMP6, MIR885, IDI1, CC2D2A, AC027088.1, PWP2, ENSG00000248537, RPS2P21, ENSG00000226141, RNF14P3, ZNF428,
LOC101927511, RAC3, ENSG00000259650, SLC66A1LP, MED15P6, CLDN24, LINC00294, LOC124900319, ENSG00000269242, ENSG00000279273, ARL6IP4, ENSG00000254286, MT-TG, ENSG00000242598, IGHD1-1, ENSG00000279377, SH3RF2, AL354694.1, RN7SL417P, ENSG00000268187, ELMO3, PYGO2, AC068397.1, ENSG00000277327, MFAP1,
SCN2A, IMP4, ASIP, CATSPER2P2, CSTP1, ENSG00000182351, AL121929.2, LOC124900178, MYOCD, UBE2E2, DDX10, MIR34AHG, FAM117B, AC016383.1, UTP11, MIR219B, TTC23L, PKD1L1, ENSG00000232187, CREG1, ENSG00000271119, ENSG00000231566, ESRP2, SLC17A6, CD177,
RIPOR3-AS1, LRRIQ3, GAB1, IL19, ZNF749, ENSG00000274798, ENSG00000253887, MIR378B, AP005202.1, IRGC, AC233266.2, CXXC1P1, RPS16P6, NMBR, ENSG00000280429, ARSD, LINC00244, LEPROTL1, PLCG1-AS1, UFL1, ENSG00000267322, NDST2, IGHV1-3, MTND2P7, MIR4429,
SLEAR, JRKL, ENSG00000258608, REXO1, ZNF273, OR5P4P, LRP10, AL162424.1, AL358332.1, SORCS1, ST6GALNAC1, TUBB4A, SEPTIN10, DCX, CHML, TMEM97P1, RNA5SP200, HEATR5A-DT, SLC9B1, NTAN1P2, ENSG00000249494, ENSG00000196826, RNF40, ENSG00000232908, ABHD3,
STPG1, OR2S2, GGTLC1, CLSTN1, LOC107984643, ENSG00000225745, ENSG00000239210, ENSG00000261680, ZNF488, ZNF490, ENSG00000233410, Z99572.1, PDCL2P1, RNU6-563P, LOC124900270, ENSG00000281676, INA, ENSG00000235408, NPHS2, GXYLT2, SH2B1, RNU6-1148P, ERGIC1, PNMA8C, NPM1,
GPR85, TAF11, LINC02710, ENSG00000229020, LOC105374971, AC034187.1, TNRC6C, MAPKAPK5-AS1, EPDR1, RPL13AP22, LAMP2, SULF1, ACTG1P16, ENSG00000239944, AC004147.5, ENSG00000277957, OAS1, TAB2, SYNJ2BP-COX16, ENSG00000225398, ENSG00000225234, HLA-B, LINC01739, NUDT15, AL161785.3,
FGF10, RN7SKP210, SMC3, MIR4300HG, AC064805.1, LINC02253, RBM39P1, GGTA2P, ENSG00000237451, STIM1, PCGF2, CCDC74BP1, TMEM14B, DSP, ESYT2, RNU5E-1, ICMT-DT, LIPH, CTF1, ENSG00000260572, FLVCR1, ENSG00000253374, EXOSC3, ENSG00000237590, ENSG00000235352,
RAB23, AL132765.2, ENSG00000231004, COL2A1, MAB21L4, ENSG00000280222, DPH3P2, PINX1, RNA5SP397, NXT2, SH2D4A, FBXW9, LOC100128939, PRKCZ-DT, ENSG00000245526, ENSG00000274874, DCDC2B, LOC105369908, ENSG00000220585, IGHV7-56, ZNF595, AC087388.1, BIRC3, ENSG00000214439, AC135048.2,
TRMT10B, UNKL, RNASE1, KIF3A, APLP2, AC008870.2, MIR1302-3, AP003096.1, TMPRSS9, RRS1-DT, ENSG00000269896, ZNF587B, AHRR, CGB8, FGF7, MRPS30-DT, HMGN1P33, PPP1R14A, TIMM17A, NLRP2, EDC4, AOAH, ENSG00000234311, ZSWIM2, ELP6,
IFITM5, TRMT13, HGH1, ZNF29P, GPN3, NSRP1P1, EFNB3, AC048382.6, ENSG00000226472, ENSG00000259815, GUSB, KMT5AP2, UEVLD, RAD51, DYNLT2B, SCARB2, ENSG00000256968, SYT7, ENSG00000234008, G0S2, ENSG00000278964, MFF, PTH1R, RPL36P19, ENSG00000250618,
AC009093.6, USP21, ENSG00000268595, AC026620.1, LINC00906, PLAC1, GID4, DCK, ENSG00000178457, ENSG00000225712, LINC01234, ENSG00000231414, LOC105377480, TUSC1, MFSD8, PEDS1, MDFI, AL078581.4, SELENOH, CGA, TLL1, P2RX7, CPEB4, RNA5S9, AC244453.1,
NF2, FAM21EP, AC062015.1, FGF11, CNKSR2, PMS2CL, MARCOL, AC104129.1, ST6GALNAC4, ENSG00000261970, MAPK8, PARP12, PDE1A, SIKE1, HHIP, ENSG00000258990, ENSG00000283479, KHDRBS1, HTRA2, HSPB1, NR3C2, ENSG00000225155, NTRK3-AS1, DNAJC6, RNU6-624P,
LINC01524, GCH1, C15orf40, ANKK1, FBXO10, PCDHA3, ENSG00000217041, RPL11P1, FAM234B, KLF8, XIAPP1, KCP, DLX6, RPS2P3, ENSG00000228532, SGO1, BTN2A3P, RWDD1, ZNF410, AP006545.2, MYO1H, CMTM2, NR0B2, AC018878.1, ABCB8,
ENSG00000249238, HKDC1, NEIL1, BET1L, DANT2, CDK1, CNN1, AL356859.1, ENSG00000234614, IL20RA, AL008721.2, TPM3, MIR8064, LRP6, MARVELD2, AC010907.1, CTXN2, LCN2, MIR4311, NOP53, EEIG1, CTNNA1-AS1, OR51V1, ENSG00000237676, RPL32,
SSR4P1, GNA15-DT, RN7SKP179, DOCK7-DT, MIR604, RNA5SP74, ENSG00000164616, HUS1, SACK1D, PDE4DIPP6, AP006259.1, CDCA5, ENSG00000259474, MORN3, SIK2, ARHGAP24, PPIL4, MAFTRR, AGBL1, DNAJB5-DT, NPM2, AL357518.1, CNOT2, SOS1, XKR3,
ENSG00000213069, AL512274.1, AC069185.1, ADCK2, PPFIA3, TMED1, PARD3, SNORD45C, CNTROB, RNF121, FAM204A, KIAA0753, GHET1, DUX4L34, LINC01012, LINC02069, CYLD-AS2, MARK2, ENSG00000255517, BECN1, FHIP1B, ENSG00000232702, P4HA1, GPR6, ABCB6,
ESPL1, MAP3K10, SRP54, MAGT1, RN7SL494P, SKA2, PTGFRN, CRADD, SLC5A9, RN7SL163P, ENSG00000233058, PXMP4, RPL39, CHAF1B, RPL13P, RFC5, AC011456.1, SIAH3, FRMD4B, AC018697.1, BYSL, RNU6-231P, SMARCA2, ENSG00000236969, GID8,
LOC124901604, ENSG00000226213, ENSG00000280193, LINC00334, LOC105372558, MIR122HG, LINC01562, BCL6, NDUFB4P9, NGRNP4, ENSG00000267713, ENSG00000255457, MIR1225, PGGT1B, RNU1-108P, ELOBP4, HIF1AN, UXS1, AC006947.1, AC105020.6, RBP2, RAX, ENSG00000264216, SERPING1, NADK2,
NLN, C1orf167, UBL7-DT, ENSG00000215546, AC008742.1, ANKRD11-DT, ZNF17, ADCK5, ENSG00000182230, HMX2, PANX2, NKTR, RTL5, AC068987.1, RNU6-1155P, MSX2, HNRNPA1, ANXA11, PRSS3P3, ENSG00000266904, ENSG00000271977, RASGEF1A, LOC105370802, QTGAL, AP000873.4,
AP001271.1, MIR22HG, IGFALS, ATF6, MIR4449, AP003692.1, RPL21P125, AP5S1, RUBCNL, ENSG00000198526, GRIN1, MCM5, SCN3A, SPSB4, LINC00619, TRIM60, RUSC1, FIS1, ENSG00000253852, ENSG00000280530, H2AC9P, MGC16275, SNAPC3, ENSG00000232947, ENSG00000260815,
MED12L, ABCC13, CD274, RYR1, APOL4, MIR184, LINC02848, MPHOSPH10, ZNF687-AS1, AL109659.1, MIR6801, ENSG00000216307, LINC02356, AC007405.3, PLIN4, H2BC26, ERAL1, LINC02148, CCDC154, SOCS1, AC106739.1, LINC01144, ENSG00000255780, PSMG2, GPR21,
AL138885.2, FBXO32, NSUN2, PCDH7, TMEM269, POM121L9P, ENSG00000267144, AC138230.1, ENSG00000280122, SNHG28, GLT8D2, ZBED5-AS1, GDPD5, HOXD10, NKIRAS1, RNF24, TUBA4B, UBE4A, ENSG00000235021, LINC00692, PDE6G, AC020558.1, HAUS3, GSTM3, SEPTIN9,
RNA5SP241, ENSG00000233966, RNU2-58P, FHIP2A, ENSG00000247228, AAK1, BASP1, ENSG00000256151, GNG3, AC073263.1, TH, FITM1, TRIM67-AS1, ADAMTS2, TGM3, ARL16, EIF4E1B, DGCR5, IQCE, BAG6, GP1BB, KRT78, AL020996.1, ENSG00000257800, RNU6-940P,
CABLES1, ENSG00000272195, VPS37C, MIR4453HG, ROBO1, PACRGL, LINC02076, KLHL29, PIGN, IGSF3, GALNT15, NUDT8, RIC1, MT-TI, TAF5, SSBP4, LINC03082, TYW1B, AP001496.2, ENSG00000237008, ENSG00000248515, MARCHF6-DT, EHHADH, ANKRD30BL, LMNB2,
MED15, IQGAP1, CAPN5, CABYR, FAM174B, MIR4292, RPRD1A, CLCN3P1, AC242022.1, FOXK1, DIS3L2P1, RAMP2-AS1, RPL21P130, NOL12, VAV3-AS1, ENSG00000250343, RPL23AP8, KAT6B, JTBP1, ENSG00000279567, ENSG00000237646, FARS2, PRAM1, PLK4, PDZPH1P,
LOC124902568, PDCD6IP-DT, RN7SL680P, AC069213.1, TAF3, NCMAP, SPNS1, ENSG00000181135, RN7SL3, COLEC11, RNA5SP239, WDR6, SMG1P1, ENSG00000279604, TTC12, ALPK1, VPS9D1, KRT18P7, ZNF654, ENSG00000268510, RPS2P17, LOC101927793, AC099684.3, UBE2C, WDPCP,
TMEM120A, TOMM34, C4BPB, AC100827.4, MRPS18A, ANXA4, TRMT10A, PYY2, CRACDL, MIR3180-5, MISP, THNSL2, MIR3133, LRRC45, BMP8A, ENSG00000184220, DEDD, SLC16A3, COG4, LRRC42, DOT1L, AL022724.2, C2CD4A, ABHD10, TMEM17,
AC018552.3, GARIN1B, LINC02755, LHFPL1, MUC15, MIR3159, RNA5SP60, AMN, ENSG00000256514, RPS2P34, KRTAP15-1, AKAP2, ENSG00000220256, C1orf21, HYAL3, LDHAL6A, LINC00552, GAB3, CACNA1E, GOLGA8B, ENSG00000272523, GCSHP2, STX6, CFLAR, C5orf46,
AL450468.2, CEBPB-AS1, FABP3, AL354919.2, ENSG00000277142, ACTN3, GNPTG, AC011479.3, ENSG00000229407, SELENOO, ENSG00000228816, RPRML, BCAN, AS3MT, PLA2G4B, VPS41, CMTM6, ENSG00000223428, ENSG00000266302, MAP1LC3B2, CREB3L2, MFSD11, IGLV3-21, DAP3, CAMSAP3,
TMEM105, URB1, TRAPPC10, COSMOC, CHL1, RPL7AP39, AC004803.1, CKAP4, SLX4, PTGER3, ZNF385C, ENSG00000231466, UFC1, LPAR2, UBE2V2P4, RGR, RAB11A, SYNJ2BP, MYL11, ENSG00000228953, AL391834.1, RNF19B, LYST, GOT2P1, RN7SK,
LRRC51, ENSG00000279129, AL022322.1, FADS3, PHKA2, JSRP1, LINC00994, LDLRAD2, MIR6882, ENSG00000233850, AL671710.1, RAD51AP1, ENSG00000251940, ASIC4, ITGAX, FXYD4, ENSG00000279329, RNU1-19P, LINC01741, ENSG00000233588, LINC03234, ADRA2A, CPNE2, MIR4428, YARS1,
ANKRD35, ENSG00000234177, TAOK3, ENSG00000264031, ENSG00000260680, CTNNA3, AC096588.1, ANO6, ISY1-RAB43, AFF2, MRAP-AS1, ABLIM3, NEK5, PPA1, ENSG00000226767, FAM89A, MYRIP, RAB12, ENSG00000224311, DNAJC30, ENSG00000251675, AC122694.1, ENSG00000267312, ENSG00000250644, C9orf50,
SLC25A15, SH3BGR, ENSG00000228835, ENSG00000267261, PDGFA-DT, COL9A2, RBMS1, AC011731.1, DMKN, ADIRF, RPL27P7, ENSG00000251485, ENSG00000226539, ICAM4, ENSG00000259235, AC004706.1, TRPV2, ENSG00000214669, TMPPE, FIRRE, HNRNPUL1, TTTY14, GOLGA6L9, E2F5, ENSG00000248511,
TMA16, CLEC4C, ENSG00000280351, LINC00926, STK33, CDRT15P3, AC011472.4, AL135960.1, SERTAD3-AS1, SSR1P2, ENSG00000257512, MIR5787, TFCP2, ALMS1, SSH1, AC068759.1, CD46, ENSG00000239607, AC068789.1, AC006974.2, PTGER1, SRARP, LOC100421402, TP53I11, ALG12,
AKAP12, RNY4P18, AC120053.1, CCL27, ENSG00000260103, ENSG00000269693, RNU6-592P, CIC, AL136090.1, VPS53, RN7SL308P, TMEM106C, NCOA3, ENSG00000258917, CYB5R1, RPL23P4, ENSG00000248503, HPSE, SMAD2, ENSG00000233827, LOC105372480, SYNJ2, ENSG00000271500, SLC17A9, AC022166.2,
AC105020.5, UCHL5, ATP6V1B1-AS1, PRDM10-DT, ME1, MIR4664, AL157832.1, MANEAL, SNAP91, PITPNB, NUDT11, SPATA17, KCNA7, WDFY3, JPX, CSPP1, TAX1BP1-AS1, LAMB3, SLC35F6, H2BC6, ZFP36L1, OSBPL9P5, NAA35, NOLC1, AC026464.2,
TXLNG, ADRA1B, C1QTNF9B, HGFAC, ANKRD26P4, KIF4A, TBX3, TMEM255B, WFDC8, ZNF524, ENSG00000253695, AC020978.5, ZMYM1, RNF214, SH3BGRL3, MAN2B1, GABRA2, SAT1-DT, ITGA2-AS1, SHISA7, RNU6-406P, ZP1, ENSG00000256769, MIR6877, TMEM167B-DT,
ZC3H11A, MYO1E, RCAN3, ENSG00000232783, LOC101927259, ENSG00000272967, RSL1D1, NRG2, ENSG00000230769, RP1, ZNF625, KATNA1, SLC35F2, ZMYND12, ENSG00000266984, AC127002.2, ENSG00000230267, ENSG00000271980, LOC100420800, ZNF783, RNU6-1337P, QTMAN, PNPLA8, SLC6A12, TXNRD2,
VIRMA, ARHGEF17, MAFB, RNU6-1147P, HSD17B14, AL360182.2, CAPN14, MT-TP, NMRK1, ZNF774, FBP2, BAIAP2, LCE3E, KLHL9, LINC02734, AC005041.3, EEF1E1, MAP9, TMEM63B, AL445933.2, LOC100533997, ENSG00000157306, PSMC3IP, PDGFRA, ENSG00000259786,
MIR1290, FAM90A1, ENSG00000250609, NUBP2, SNRPCP10, ENSG00000229186, RNU5A-7P, TMEM223, SPATA24, ENSG00000278863, GLA, RPL21P120, ENSG00000228036, SCLT1, KHDRBS2, MAP4K2, ENSG00000229046, ZSCAN2, LIPA, CEP152, ENSG00000108516, SPEN, USH1G, LOC105371762, LOC100507053,
MIB1, LINC01565, NSMCE4A, ENSG00000240002, MGAT4A, ENSG00000225126, PIGP, RNF139, AC009163.4, SNORD50B, TTC9, CACNA1F, MMP9, MIR1179, ENSG00000275939, ENSG00000261496, HSPA5-DT, DOK6, SATB1, POMP, GPR107, KIFC1, SCAF1, ENSG00000279794, ARHGAP19,
ATF2, KLC1, DHX8, FEV, POPDC2, RPL36, ENSG00000133808, TET3, ENSG00000259354, ENSG00000253959, AC100823.1, EFCAB14, CLUH, ENSG00000242737, ENSG00000279852, ITPKC, AL606537.1, PSTPIP2, LOC105371597, MIR5192, DEFA8P, ENSG00000232046, RAI2, ADRA1D, AL157413.1,
CEP162, ADAMTS3, AC009093.2, ENSG00000232457, GCSH, ENSG00000268107, CCDC117, RNU6-1007P, ENSG00000213201, KRT18P43, ZNF836, ENSG00000258531, DEAF1, AL138957.1, MESD, AC048341.2, VSTM1, SNORD13, CHMP4C, LRRC8C, BTN2A1, SEPTIN5, MT-ATP8, LOC100419447, ITPRID2,
GJA3, TYK2, PLCL1, ENSG00000235072, METTL25B, STAM-DT, RASSF3-AS1, CLDN5, AC005962.1, PPP1R35-AS1, MTCO1P3, ENSG00000239218, MORF4L2, MIR4757, ENSG00000279792, FBXO45, ENSG00000259564, TLR9, TDRD12, NICOL1, ENSG00000237722, UBAP1L, AC015813.4, TRAF4, LINC00964,
SAMD12, ENSG00000249359, CD276, TWSG1, NOTCH2NLA, RNU6-797P, WRAP53, TOM1, LOC107985433, NRG3, ABCD3, HIST1H3C, TMEM52, MTHFD2P7, ENSG00000246250, OR7E159P, SMG9, SLC44A1, AC025437.4, HCG20, WFDC13, ELAVL1, AC110716.1, LINC02511, UNC13B,
OPA1, ENSG00000260493, MBD3L1, RDH14, SLC4A1AP, SYSRN, F3, ENSG00000228791, ENSG00000261130, ENSG00000231534, CTDSPL2, LINC01280, ENSG00000279075, ZBTB24, AL161908.2, AC069148.1, FLJ38576, FAM186A, AGAP2, ZNF551, TLN2, CCDC144A, SEPTIN7P1, HEATR5A, MRPL54,
SLC22A31, NRXN1, ASB5, CEACAM7, DNAJC10, EIF3D, GJC1, ENSG00000268889, PPP1R16A, BICC1, MMP10, RNU7-95P, ENSG00000254935, ENSG00000213724, COX10, ARHGEF26, NUP155, ENSG00000250472, RBM39, MED19, PEG13, ENSG00000235945, PAPSS1, SYNE2, PHF20L1,
ZNF468, TRBV9, SNCA-AS1, RNU6ATAC12P, GTF2IP1, BBS4, CASP2, EEF1AKMT3, URM1, TINCR, RBM28, PRDX1, ENSG00000279925, ENSG00000225774, CPA5, ACOT9, ENSG00000250049, ENSG00000228283, SNIP1, NLRP1, BATF2, RNA5SP357, ENSG00000268083, LINC02271, RNU6-949P,
DDB2, DPH5, ACTB, ENSG00000233038, CCDC7, TLX1, RNU6-45P, ENSG00000154874, ASGR1, ANKRD16, GCKR, POLD2, RNU6-1161P, ZNF43, POLR3D, ENSG00000282278, AC087672.1, MIR365A, HSD11B2, ENSG00000184068, RHOH, MISO1, AKAP11, SHROOM1, ZNF248,
CRYGEP, TRAPPC6A, ENSG00000279448, ELMOD2, BTN1A1, ZNF527, MIR3130-1, AC110048.2, TMEM132D-AS2, WWP1, FCN1, AC233701.1, LYRM4, MAP6, CA9, FGD1, ABHD16A, BLVRA, AL110292.1, ENPP2, TMEM185B, AC125257.1, AC090589.3, SH3GL1, STAT2,
SYNE4, ENSG00000271149, GJC2, ENSG00000279767, CRYZ, XCR1, MIEF1, SRSF7, LINC00472, TET2, GOLGA3, LOC100129344, IGKV6D-41, MKS1, ENSG00000255519, DNAJC9-AS1, RNF213, ZNF205, LRRC40, FZD5, ST6GAL2, ENSG00000264057, ENSG00000258636, ENSG00000257582, SPAG4,
ANKFY1, TWF1, LOC124900271, RN7SL68P, DOCK9, ATP8A2P2, ENSG00000274832, RPS26P45, ZFYVE9, SMIM2-AS1, COLCA1, ENSG00000277968, PROZ, LINC01778, APEX1, AC093424.1, TRAF3, CBFA2T3, CDR2, IGHJ2P, MYO1F, ENSG00000283299, VTI1B, PPIG, HINT2,
RNU6-858P, USP7P1, HSPB9, ARRDC4, BPNT1, DUSP12, ENSG00000230482, RNU1-153P, TTTY15, SUGP1, RPL21P19, PRPS1, FGFR1OP2, ENSG00000279387, CHRNA6, NARS2, ENSG00000237301, LOC124905170, AC092265.1, AC007952.6, ARAP3, ZNF432, ZNF25-DT, LINC02724, GTF2A1,
AL132642.1, ENSG00000229165, ZNF738, ENSG00000259308, MIR3170, ELMO2P1, RNF152, BTNL8, AC010980.1, ENSG00000280042, OSBPL9, TPST2, CLRN1, PSMB8, BUD23, ENSG00000231711, AL133406.3, ENSG00000224897, MSX1, ENSG00000278922, LINC03052, JAK1, ERH, VTI1A, LINC02804,
ENSG00000268266, COL14A1, ENSG00000224400, MLH1, ENSG00000233246, GLP1R, RNA5SP503, DZIP1L, TAF4B, INTS7, ENSG00000197099, TCF23, AC018695.2, AC110769.2, PDE1C, RPL37AP9, DNAJC16, CYB561D1, MRPL36, GMPR, DYNC1I1, AC025871.2, RGPD4, LOC100129573, SNHG12,
LOC105377672, NMNAT2, LY6E, ENSG00000226570, ZNF479, AC004839.2, ENSG00000237799, RNA5SP246, ENSG00000280265, SLC6A8, AVPR1B-DT, ASPM, LOC100420247, HGF, CDK6, TAF12, TEPSIN, MIR4522, DEFA4, MCM7, NLGN2, ENSG00000253125, RNU6-318P, TAF13, PRR25,
LINC01467, ENSG00000212572, ENTPD4, PBXIP1, AL023803.3, PDLIM4, BPTFP1, PM20D1, AC021491.3, PPIL3, GINS3, NF1P3, IFITM1, PPP1R15A, EPHX2, C2orf69, NDUFV2, TRAV1-2, EIF3J, RNU1-154P, TRAV1-1, SPCS2, HADHA, SLC4A2, CEP164,
MIR3689D2, ENSG00000230098, ENSG00000243352, ENSG00000230284, PRKCZ, RNA5SP150, LINC02102, LONRF3, ENSG00000264186, AEBP1, TUSC2, HESX1, ENSG00000268581, PDP2, AC091078.2, BBX, MRTFB, SLC45A4, SLC35G2, ENSG00000227962, OR10AK1P, TMEM41B, AK6P2, ENSG00000197038, ENSG00000278572,
SCARB1, RNU6-966P, AL355482.1, GSR, CNGB1, AK3, CALM3, ENSG00000258732, FBXL9P, IMPA1, HNRNPH1P1, LINGO1, DNAH7, VWC2L-IT1, UBTFL7, YLPM1, MRPL51, GINS1, ATP8A2, LOC102723305, SDHB, CSRP1, ENSG00000235079, AP001029.1, UBE2QL1,
LINC01339, PRKCQ, ENSG00000262959, ZNF441, RBP3, PGAM1P6, ENSG00000253258, ENSG00000250238, FGD4, ENSG00000231207, PLA2G4E-AS1, ENSG00000240790, HELB, KCNQ1OT1, SUN3, STK35, NCBP1, MFN2, RHPN1-AS1, LOC101927661, KBTBD8, AC004253.2, MTCO1P54, ENSG00000234119, ENSG00000228872,
LOC124906346, KLHL10, MRPL20-AS1, ACSM1, AC067817.2, CABP7, AC015849.2, GLIPR1L1, KLHL36, ENSG00000276412, ENSG00000232727, YIPF4, MIR378D2HG, ENSG00000216676, CT45A10, RCAN2, UBXN7, CDX1, ENSG00000242992, AL139807.1, AC087289.2, ENSG00000233225, POU5F1P6, MAL, ZFY,
GPR137C, GADD45GIP1, DARS1, PLD2, ENSG00000235128, ENSG00000279488, AF015720.1, NFE4, ST8SIA5, AP001267.1, RHOQ, METTL1, AL049796.1, TRAM2, ZNF611, OVCH1, DNAJB12, ABHD8, DSCC1, MBD4, CYRIB, AIMP1, CCDC92, ENSG00000263788, ZNF584,
ENSG00000277809, ENSG00000278954, CAMK1G, HSPA1A, TRBV7-3, ENSG00000199420, LOC101928516, ENSG00000251209, MIR1226, RN7SL328P, SPX, MIR615, RPS2P8, ZFP28, AL133371.1, CACNG8, ATP6V0E1, ARL14EPL, ARL4D, GBX1, LINC00871, SHLD3, AC020658.2, DACH2, ATP6V0A1,
HSDL2, PLIN3, CDK14, ENSG00000272135, TRBJ1-6, LINC00881, IFT81, LINC02541, TXNDC16, MELTF, ENSG00000259464, EPCIP-AS1, SLC60A1, SPTLC1, UBTD1, ENSG00000253120, LINC03146, FOXD3, NUDT18, IFT80, LINC01483, OR13J1, GTF3C3, AC023794.5, TBC1D32,
INSIG2, SLC35G1, SLC30A5, SOX21, ENSG00000236643, LMAN1, WDR45B, MIR2467, SLC75A1, SLC22A1, RPL35P3, ENSG00000144455, COG2, SDC1, LTA4H, ARK2N, ENSG00000283525, AC103925.1, RADX, UBE2L3, ITFG1, UBE2Q2P6, BDH2, REG4, ZGPAT,
CHRM2, LOC105374328, ASB8, GPR148, TSTD2, ARHGEF4, AP3S1P1, NCAM1-AS2, CLCA4, FGD5, ENSG00000187988, DRG1, ENSG00000262304, CEACAM1, NUP37, PABPC1, EIF3LP1, CNTN2, SLC25A45, USP34, ENSG00000253553, TTI2, ENSG00000238287, ENSG00000279227, SNRPE,
AC104521.1, ENSG00000267153, LINC01902, RDH13, CCDC183, RN7SKP92, ENSG00000271042, AL590714.1, MIR4425, TP53TG3GP, MTCO3P24, LRRC34P2, MIR6499, AC147651.3, ENSG00000249307, AC003986.1, AC072062.1, HEATR1, AIMP2, ALDH1A2, HSPA4L, ENSG00000253569, LINC02303, CACNB4, RPS27L,
CELF2-AS2, MIR6797, ENSG00000224260, ECI2-DT, DDIT4, ORC5, ENSG00000251405, MTDHP5, SSTR5-AS1, POF1B, TSTD1, ADGRL2, ENSG00000214455, ATP5MF, ENSG00000235501, AC092675.2, HYAL1, SLCO1B3-SLCO1B7, LINC02590, FRMPD1, C4A, AL355102.5, WDR11, GUCD1, ENSG00000276755,
ZNF491, COPS4, ECT2, NABP1, MC3R, DDX6, MIR3678, MIR449B, ENSG00000275613, VN1R67P, RBM17, DNAJC7, TIE1, FLRT3, LNC-LBCS, ENSG00000261197, OTX2-AS1, MPHOSPH9, XRCC2, ENSG00000251079, MRNIP-DT, ARHGAP36, ZNF552, BCRP8, AC245140.2,
IL16, HJURP, CORT, TMEM191C, WASF3, RPS8P6, ERGIC3, ENSG00000248861, ENSG00000260018, PLK2, SSB, LOC401442, MAP7D2, PSME2, MRPL20, EMX2OS, ZNF606-AS1, TMEM234, RTN4IP1, FGR, ENSG00000258380, ENSG00000263154, MIR128-2, LTB4R2, ELMO1,
LOC124904048, TMEM191B, LDB2, AL031432.1, TAFA4, AC113398.2, ENSG00000279412, ENSG00000233854, PDE11A, GLDN, OR52Z1, ALAS1, TNKS, CDC27, KCNG4, AC015909.3, LINC02898, BICRAL, CTIF, AC027031.2, MIR6810, AC023813.1, TAF6L, CIDEC, TSPAN14,
LINC02864, TP53BP1, ENSG00000258230, ARMCX6, DMP1-AS1, ELN-AS1, COPS9, CRYGS, SYTL4, YBEY, TMC1, CWC27, EFCAB5, TRAPPC11, GMCL2, ENSG00000234695, MNS1, AC013394.1, NAV1, DCTN4, ENSG00000270435, ZNF892, ENSG00000259661, TMEM38B, N4BP2L1,
IGLV2-33, CNOT11, SELENOK, AL807757.2, GAP43, CNTFR, GLYR1, HSPA9, LOC105374042, DEFB124, ENSG00000201423, PEX11G, ENSG00000249740, ENSG00000228709, HUNK, AC116036.2, ENSG00000268061, C1orf87, PPT2-EGFL8, ATF7-NPFF, LINC01447, FAM131A, AC091729.2, ENSG00000231251, STAG3L3,
AP001172.2, ENTREP3, AL512506.1, UBR5, SCAND3-AS1, MS4A3, RPL7P60, PEDS1-UBE2V1, LDLRAP1, DHX40, ENSG00000243085, EML6, EIF2B3, R3HDM2-DT, LINC01640, SUV39H1, H2BC5, PHLDA1-AS1, MIR933, ENSG00000257155, CDK2AP1, NDUFAF3, POMZP3, FITM2, LINC03002,
MINDY2, TNS2, PLCB4, SGMS2, MAP1A, ZNF302, BRD9P2, RPL36P11, ENSG00000248215, MINDY1, ENSG00000230715, MIR4322, MIR4634, ENSG00000225580, PSEN1, SERPINA3, MIR1273C, ENSG00000226756, LINC01451, LINC03016, AC004233.1, AVPI1, ATP8B4, ENSG00000213981, ENSG00000261202,
ZNF730, WDR48, ENSG00000271889, ENSG00000267168, AL033384.1, EDDM13, TBX18, ENSG00000259066, RNMT, ENSG00000242675, ZNF321P, ENSG00000267416, ENSG00000270593, ENSG00000255866, ENSG00000272299, RNU6-21P, DPPA3P8, AL445645.1, ENSG00000234445, ENSG00000260234, NUP58, AC092143.2, ARFGEF1-DT, ENSG00000281010, LOC101929470,
BCL6B, ENSG00000231525, AL844908.2, BRD7P1, AC084864.1, NOSTRIN, LINC01692, CCDC60, RSBN1, PPP6R3, AC090527.3, MIR3202-1, CNOT6, CHRNA4, C6orf132, HEY2-AS1, FXYD6-FXYD2, RTL6, TAF7L, MED24, DHRS4L2, ENSG00000235101, AC007728.3, IL6ST-DT, LAP3P2,
AC104984.2, VIM, ZNF181, ENSG00000233514, PPM1N, ENSG00000251587, AC016588.1, PIK3CA-DT, SASH1, ENSG00000228225, IGLC5, AC010745.3, ENSG00000204434, AC009487.1, H3P34, SHLD1, CYP2E1, OGFOD1, PIGR, AC011524.1, AC093732.2, NMU, RPL21P116, NEBL, CATSPERD,
PCED1A, MITF, ENSG00000250264, NEUROD1, RNU6-158P, RPL31P29, RPS6KA3, XRCC4, SBDSP1, ENSG00000063587, ENSG00000215802, ENSG00000233825, WDFY1, ENSG00000235354, DHX30, AC024559.1, AL157392.4, RNA5SP109, RET, RPS2P46, PLPPR5-AS1, ENSG00000257119, ENSG00000259515, Z97205.1, FBXL4,
BACC1, MIR1275, ACD, LOC100419668, AC135178.6, SLC35F5, OR11L1, ENSG00000273270, SNORA63D, ZFP82, RN7SKP107, MGP, LCE2D, DDAH2, METTL5P3, MFHAS1, RHCG, POMGNT2, ATXN3, AC090617.2, APP-DT, MIR191, ACAT2, ENSG00000234690, UNC13A,
AC084876.1, REX1BD, ANP32AP1, ACSL1, ERN1, LINC00886, GSTO3P, ZNF692, TMEM235, CRIP3, ARHGDIB, NRSN2-AS1, EXT2, TOX, KRTAP9-9, CCDC196, SNORD115-13, STX10, EPHB3, PGM5, ZBTB33, ANAPC11, DDX39A, ENSG00000264488, ALG10,
EFNA3, ENSG00000215165, RAB38, MIR6085, MIR9-3HG, REEP3, PXDC1, BFSP2-AS1, RHBDL1, POMT2, PTPN4, NUDT6, INGX, KRTAP9-3, EHD2, CCDC86P2, AC104036.1, RMP64, LINC03033, SH2D7, BNIP3P1, SV2B, ENSG00000271959, ABCC8, TRMT61B,
ENSG00000230630, ENSG00000277602, STMND1, ENSG00000247324, RNF213-AS1, AL139099.4, AC019193.2, VSTM2B, AL357140.2, MED18, AMIGO1, KCNIP2-AS1, RGS7BP, RN7SL350P, RPS21P5, VPS51, ENSG00000253630, ENSG00000223396, CPVL, EIF4A2, ANKRD20A1, TREX1, AC087392.5, ADH4, TMEM40,
ASS1P9, NAAA, ELFN1-AS1, PDCD7, RPS6KB2, LOC124900283, OR5BA1P, APCDD1, PLPPR5, AC123912.2, ZC3H3, ENSG00000201010, ENSG00000237704, G3BP2, C10orf90, HOXA4, HR, AL162274.1, ENSG00000269471, AC015818.8, AL354824.1, NDUFB6, POMT1, H3P1, ZFP62,
PPP1R14B, AL358394.1, TMEM230, LOC101929609, ENSG00000250357, CPT1C, ENSG00000261717, ARNT, FAM229A, ENSG00000257531, PLXNB3, MOB3A, LRRC4C, HOXD1, RAB11FIP3, RNA5SP155, S1PR2, ENSG00000224128, ENSG00000272657, NECAP1, ABHD12, RNVU1-6, ZNF232, FAR2, ENSG00000233717,
SYF2, RBM8A, RPS2P50, HARS1, CIZ1, ENSG00000243491, MGME1, INF2, SERPINE1, ENSG00000237092, LINC00567, LINC03227, LINC02128, ENSG00000214975, LOX, PPIH, MIR4710, AC131235.3, H2AC13, ENSG00000258734, WWC2-AS2, DIAPH1, ENSG00000250794, TMBIM4, AC073487.1,
ENSG00000263312, ENSG00000251325, BNC1, RLIG1P1, SAXO1, ENSG00000233672, PKNOX2, ENSG00000256159, AC011297.1, BBS7-DT, IGLJ4, LINC01886, AL732314.6, CITED2, LOC100288683, GRM7, MEIOSIN, SNORD88C, HMGB1P5, ACY3, IFI6, ENSG00000231801, LOC124900265, ENSG00000267581, RGPD8,
ENSG00000236262, RNU1-6P, LCA5, PCDHGB2, ENSG00000244649, LOC100505942, RIMBP2, KRT18P4, PLEKHM1P1, ENSG00000164393, CYRIA, SEMA6A-AS2, LINC01098, ADGRA1, NUP85, TFF3, RPL10P15, LOC124900227, DDX11L17, VEGFC, RPL4P4, USP48, AL133346.1, ENTR1, FAM156A,
ZNF627, PTPN1, CLEC2B, FAM131B-AS2, L3MBTL1, SPATA6, MSH6, FOXD1, AC026202.3, KCTD15, MARCHF4, C1orf105, CACNA1D, ZNF74, NLRP7, FBXL16, ACRBP, WHSC1L2P, PIRAT1, DGCR5-1, ELOF1, FBLN2, SNORD16, ACTL6B, SKI,
ATP2B3, DNER, MIR27A, LRP8, LAMC3, ENSG00000237026, NOPCHAP1, SUCLA2, AC121764.1, ASB7, SELL, HS3ST3B1, ZNF274, ENSG00000279970, AC006111.1, ENSG00000213730, TRAF3IP3, EVA1A, NADK, ENSG00000228430, PPP2CA, MUC16, PRPF39, ENSG00000267191, RN7SL372P,
ENSG00000236596, ENSG00000267142, LMAN2, DPPA4, ABCB9, HSPB8, FAM53B, ENSG00000235363, AC018521.3, ENSG00000234758, ERCC6, AL031668.1, ARHGAP32, FZD10, NOP53-AS1, TRPV6, ENSG00000229273, MIR5189, ENSG00000275131, ENSG00000279001, ENSG00000279476, AF213884.3, TTC29, ENSG00000275674, TRBV6-4,
TBC1D28, NDUFAF8, ENSG00000278957, GABARAPL1, PKNOX2-DT, LDC1P, ENSG00000227765, ENSG00000255966, CCL16, LINC00208, PAAF1, MYZAP, DRC11L, RN7SL521P, RPSAP71, TRAJ50, TRBV6-8, SLC38A6, ENSG00000177822, SCRT1, NRAV, PPFIA1, ADAM23, ENO2, CHKB-CPT1B,
ENSG00000238224, PRSS21, PLSCR1, ENSG00000224043, AL031008.1, RNF157, SPATA21, HAPLN2, GPALPP1, CDIN1, ENSG00000170089, RNA5SP492, ADCY7, IRF2BP2, SLC5A3, ZNF740, CAPN10-DT, ABCC3, RPL19P1, NAMPTP1, TALDO1, ATP2A3, NEUROG3, RPS15AP25, FMNL3,
ENSG00000215004, RNU7-195P, TMEM45B, MOG, LIPE, NCSTN, RAD51C, RNF41, SLC14A2, PCDHB14, MIR3119-2, AC007342.1, MRPL52, AP001330.1, RBBP4, ENSG00000253570, CXCL2, TP53I13, NEK9, FHAD1, EVL, H4C11, ZNF668, MIR99AHG, SLC7A6,
RNU6-920P, ENSG00000256108, PRO1804, UNC13D, RABL2A, THEM5, RNF141, ENSG00000271100, TADA3, ENSG00000225105, CCNL2, ENSG00000227953, BIRC5, ENSG00000214743, CATSPER2, DOCK4, ENSG00000230415, ENSG00000220924, ENSG00000225681, ZNF140, LOC112268431, POLR2H, UBFD1, ZNF484, SOCS2-AS1,
BRI3BP, RN7SL69P, ENAH, GAPVD1, AC010320.3, FYCO1, FXYD6, ENSG00000244265, TIMM21, A2ML1, PRELP, CACNG5, ENSG00000230823, ENSG00000266036, LACTBL1, USP7-AS1, RELT, TCIRG1, PLA2G2D, SNORA10B, ENSG00000259755, HYLS1, MUC4, AC027682.4, PALS2,
LRRC47, CCDC160, VDAC3, RNF113A, TXLNB, KLHL8, ATP4B, ZMAT1, SERINC1, BRAF, POTEF, PA2G4, ZNF781, ENSG00000235888, JPT1, RLIM, AC009560.1, HAUS2, MIR132, STXBP4, KASH5, SLC35A5, CPSF4L, ENSG00000253172, ANKFN1,
PLD5, RNU6-170P, LIMD2, ENSG00000283084, LOC124904809, ANPEP, ENSG00000176700, RNU7-110P, XKR8, TEAD1, ENSG00000169075, AL353699.1, CPSF6, PDCD11, LHFPL5, FAM149B1, ZNF790-AS1, RPL18AP6, USP46-DT, ENSG00000279164, CNOT4, ENSG00000231480, AL589990.1, SNW1, SAT1,
GET3, MAGEE1, FPGT, AC004801.5, RGS20, POC5, PIGH, ENSG00000227245, ZMAT2, ENSG00000259404, PRDX2, ENSG00000258300, ENSG00000260403, SRP19, AC027682.5, ENSG00000226554, ZPBP2, TMT1A, USP30, RNU6-711P, MARF1, ENSG00000254893, ITM2BP1, ARFGEF2, CD40
